GO term: glucose metabolic process
Species: Bos taurus
Database: Gene Ontology annotations
Description: The chemical reactions and pathways involving glucose, the aldohexose gluco-hexose. D-glucose is dextrorotatory and is sometimes known as dextrose; it is an important source of energy for living organisms and is found free as well as combined in homo- and hetero-oligosaccharides and polysaccharides.
Identifier: GO:0006006
Synonyms: cellular glucose metabolic process; glucose metabolism
Parent terms: is a hexose metabolic process
Child terms with annotated genes: glucose catabolic process (12); gluconeogenesis (22)
Aspect: biological process
Evidence codes: IBA biological aspect of ancestor; IEA electronic annotation; ISS sequence or structural similarity

Genes annotated directly (9):
- ADIPOQ (adiponectin, C1Q and collagen domain containing): involved in, ISS
- ADPGK (ADP dependent glucokinase): involved in, IBA; IEA
- APOD (apolipoprotein D): involved in, ISS
- DCXR (dicarbonyl and L-xylulose reductase): involved in, IEA; IBA
- FBN1 (fibrillin 1): involved in, ISS; IBA
- GALM (galactose mutarotase): involved in, IEA; IBA
- GDPGP1 (GDP-D-glucose phosphorylase 1): involved in, ISS; IBA; IEA
- OMA1 (OMA1 zinc metallopeptidase): involved in, ISS
- SPSB1 (splA/ryanodine receptor domain and SOCS box containing 1): involved in, IEA; IBA

Genes annotated directly: involved in, IBA (5):
CBR2, FBN2, HK1, HK3, HKDC1

Genes annotated directly: involved in, IEA (8):
KCNQ1, PCK1, GAPDHS, HK2, INS, GAPDH, G6PD, GCK

Further genes annotated to more specific terms (28):
- ALDOB (aldolase, fructose-bisphosphate B)
- CRTC2 (CREB regulated transcription coactivator 2)
- CRY1 (cryptochrome circadian regulator 1)
- ENO1 (enolase 1)
- FBP1 (fructose-bisphosphatase 1)
- FBP2 (fructose-bisphosphatase 2)
- G6PC1 (glucose-6-phosphatase catalytic subunit 1)
- G6PC2 (glucose-6-phosphatase catalytic subunit 2)
- G6PC3 (glucose-6-phosphatase catalytic subunit 3)
- GOT1 (glutamic-oxaloacetic transaminase 1)
- GPD1 (glycerol-3-phosphate dehydrogenase 1)
- GPI (glucose-6-phosphate isomerase)
- LRP5 (LDL receptor related protein 5)
- MDH2 (malate dehydrogenase 2)
- PC (pyruvate carboxylase)
- PCK2 (phosphoenolpyruvate carboxykinase 2, mitochondrial)
- PFKL (phosphofructokinase, liver type)
- PFKM (phosphofructokinase, muscle)
- PFKP (phosphofructokinase, platelet)
- PGAM1 (phosphoglycerate mutase 1)
- PGAM2 (phosphoglycerate mutase 2)
- PGK1 (phosphoglycerate kinase 1)
- PKM (pyruvate kinase M1/2)
- PPARGC1A (PPARG coactivator 1 alpha)
- SDS (serine dehydratase)
- SLC25A11 (solute carrier family 25 member 11)
- SLC25A13 (solute carrier family 25 member 13)
- TPI1 (triosephosphate isomerase 1)
